# thyroid hormone transmembrane transporter activity

Organism: Bos taurus
Source: Gene Ontology annotations
Aspect: molecular function
Evidence codes: IBA biological aspect of ancestor; IEA electronic annotation

Enables the transfer of thyroid hormones from one side of a membrane to the other. Thyroid hormone are any of the compounds secreted by the thyroid gland, largely thyroxine and triiodothyronine.

Genes annotated directly (5):
- SLC16A10 (solute carrier family 16 member 10): enables, IEA
- SLC16A2 (solute carrier family 16 member 2): enables, IBA; IEA
- SLC17A4 (solute carrier family 17 member 4): enables, IEA
- SLCO1C1 (solute carrier organic anion transporter family member 1C1): enables, IEA
- SLCO4A1 (solute carrier organic anion transporter family member 4A1): enables, IBA

Identifier: GO:0015349
Parent terms: is a secondary active transmembrane transporter activity
